# Laurence-Moon syndrome

Organism: Danio rerio
Source: Alliance of Genome Resources disease annotations
Evidence codes: IEA electronic annotation

A syndrome characterized by pituitary dysfunction, childhood onset ataxia, peripheral neuropathy, spastic paraplegia, and chorioretinopathy that has material basis in homozygous or compound heterozygous mutation in the PNPLA6 gene on chromosome 19p13.2.

Associated genes (1):
- pnpla6 (patatin-like phospholipase domain containing 6): implicated via orthology, IEA based on PNPLA6 (Hsa)

Identifier: DOID:1930
Synonyms: LNMS
Parent terms: is a autosomal recessive disease; is a hypothalamic disease; is a syndrome; is a Multiple Abnormalities
